# RPS6KL1

Organism: Homo sapiens
Source: miEAA, NPInter mature

microRNAs (7):
hsa-miR-18a-3p, hsa-miR-18b-5p, hsa-miR-31-5p, hsa-miR-342-3p, hsa-miR-4735-5p, hsa-miR-493-5p, hsa-miR-7-2-3p
